Gene list: GOBP_NEGATIVE_REGULATION_OF_TUMOR_NECROSIS_FACTOR_MEDIATED_SIGNALING_PATHWAY
Species: Homo sapiens
Database: MSigDB 2026.2.Hs, GO biological process
Description: negative regulation of tumor necrosis factor-mediated signaling pathway
Exact source: GO:0010804

Members (34):
ADIPOQ, ANXA4, APOA1, BIRC7, BIRC8, CARD16, CARD8, CCDC3, DICER1, F2RL1, GAS6, GPS2, GSTP1, H2BC11, MIR125B1, MIR130A, MIR152, MIR21, MIR24-1, MIR27B, NAIP, NLRP2B, NOL3, NR1H4, PELI3,
PPP2CB, PTPN2, PYDC1, PYDC2, RFFL, TAX1BP1, TRAIP, XIAP, ZNF675
